# cibarial sense organ

Organism: Drosophila melanogaster
Source: Alliance of Genome Resources curated wild-type expression

Compound sense organ located in the cibarium of the adult pharynx, near the upper end of the posterior cibarial plate. It comprises two sense organs, dorsal and ventral, that are innervated by gustatory receptor neurons.

Genes expressed here (3):
- Gr28b (Gustatory receptor 28b): (adult stage, in situ reporter) PMID:11257221
- Gr32a (Gustatory receptor 32a): (adult stage, in situ reporter) PMID:11257221
- Gr66a (Gustatory receptor 66a): (adult stage, in situ reporter) PMID:11257221

Further genes annotated to more specific terms (14):
Eaat2, Gr22b, Gr22e, Gr28a, Gr64d, Gr64f, Ir11a, Ir25a, Obp19c, Obp19d, Obp56b, Obp56e, pros, Tmc

Identifier: FBbt:00004139
Parent terms: is a adult sense organ; is a pharyngeal sense organ; is a internal compound sense organ; part of adult cibarium
Child terms with annotated genes: dorsal cibarial sense organ (5); ventral cibarial sense organ (16)
